Organism: Homo sapiens
Source: Enrichr library DisGeNET
Set type: genes associated with a disease
Resource: https://www.disgenet.org

Genes (10):
MPI, F7, F9, F3, ALG6, MGAT2, PMM2, VWF, F11, F11-AS1

Gene set: Hereditary Factor XI Deficiency
